protein stabilization
Mus musculus, Gene Ontology annotations

Any process involved in maintaining the structure and integrity of a protein and preventing it from degradation or aggregation.

Identifier: GO:0050821
Synonyms: positive regulation of protein stability; protein stabilisation
Parent terms: is a regulation of protein stability
Aspect: biological process
Evidence codes: IBA biological aspect of ancestor; IC inferred by curator; IDA direct assay; IEA electronic annotation; IGI genetic interaction; IMP mutant phenotype; ISA sequence alignment; ISO sequence orthology; ISS sequence or structural similarity; NAS non-traceable author statement

Genes annotated directly (98):
- Otud3 (OTU domain containing 3): acts upstream of or within, ISO PMID:26280536 | involved in, IBA; ISO
- Fbxw7 (F-box and WD-40 domain protein 7): involved in, IDA (has input Egfr; part of positive regulation of epidermal growth factor receptor signaling pathway) PMID:20208556
- Ccser1 (coiled-coil serine rich 1): acts upstream of or within, IMP (has input Akt1) PMID:37653038
- Ank2 (ankyrin 2, brain): involved in, IMP (has input Slc8a1; occurs in cardiac muscle cell) PMID:17178715
- Pink1 (PTEN induced putative kinase 1): involved in, IMP PMID:19229105; IEA; ISO
- Ipo9 (importin 9): acts upstream of or within, ISA PMID:11493596
- Rab3gap1 (RAB3 GTPase activating protein subunit 1): involved in, IC (occurs in brain; has input Rab3gap2) PMID:16782817
- Tbrg1 (transforming growth factor beta regulated gene 1): involved in, IEA; ISO; ISS PMID:17110379
- Tti1 (TELO2 interacting protein 1): acts upstream of or within, ISO (has input Prkdc; has input Atm) PMID:24657168
- Syvn1 (synovial apoptosis inhibitor 1, synoviolin): involved in, IDA (has input Sel1l) PMID:21454652; IEA; ISO
- Cd74 (CD74 antigen (invariant polypeptide of major histocompatibility complex, class II antigen-associated)): involved in, IMP PMID:11483509; IMP PMID:12417635
- Bbof1 (basal body orientation factor 1): acts upstream of or within, IMP PMID:37494937
- Csn3 (casein kappa): involved in, IBA; ISO
- Ep300 (E1A binding protein p300): involved in, IDA PMID:20955178
- Mfsd8 (major facilitator superfamily domain containing 8): acts upstream of or within, IMP PMID:35087090
- Ehmt1 (euchromatic histone methyltransferase 1): involved in, IDA (has input Prdm16) PMID:24196706; IDA PMID:35978186
- Lamp2 (lysosomal-associated membrane protein 2): involved in, IMP (has input Abcb9) PMID:22641697; IEA
- Glmp (glycosylated lysosomal membrane protein): involved in, IMP PMID:31661432; IMP PMID:32959924
- Usp36 (ubiquitin specific peptidase 36): involved in, IMP PMID:29273634
- Tuba1a (tubulin, alpha 1A): involved in, IMP PMID:20603323
- Pin1 (peptidyl-prolyl cis/trans isomerase, NIMA-interacting 1): involved in, IMP (has input Ctnnb1) PMID:11533658; IMP (has input Ctnnb1; part of neuron differentiation) PMID:22645310; IEA; ISO
- Cbx4 (chromobox 4): involved in, IDA PMID:29539416
- Npm1 (nucleophosmin 1): acts upstream of or within, IGI with Trp53 PMID:18625840; IMP PMID:18625840 | involved in, IMP PMID:19160485
- Rtn4 (reticulon 4): involved in, IMP (has input Rnf41; has input Erbb3) PMID:27353365; IEA; ISO
- Ifi30 (interferon gamma inducible protein 30): acts upstream of or within, IMP PMID:18218638
- Pim1 (Pim1, proto-oncogene, serine/threonine kinase): involved in, IDA PMID:18438430
- Crebl2 (cAMP responsive element binding protein-like 2): involved in, IMP PMID:21728997
- Ubr4 (ubiquitin protein ligase E3 component n-recognin 4): acts upstream of or within, IMP PMID:37871017
- Hspb1 (heat shock protein family B (small) member 1): involved in, IMP PMID:19021764
- Nckap1 (NCK-associated protein 1): acts upstream of or within, IMP (occurs in embryo) PMID:16831833
- Ip6k2 (inositol hexaphosphate kinase 2): acts upstream of or within, IMP (occurs in B cell; has input Prkdc; has input Atm) PMID:24657168
- Stk4 (serine/threonine kinase 4): acts upstream of or within, IMP PMID:19962960; ISO PMID:19962960 | involved in, IEA
- Calr (calreticulin): involved in, IDA PMID:21652723; IEA; ISO
- Mul1 (mitochondrial ubiquitin ligase activator of NFKB 1): involved in, IBA; IEA; ISO
- Ncor1 (nuclear receptor co-repressor 1): involved in, IGI with Ncor2 PMID:32467224; IGI with Ncor2 (has input Hdac3) PMID:32467224; IEA
- Zbed3 (zinc finger, BED type containing 3): acts upstream of or within, IDA (has input Ctnnb1) PMID:19141611
- Usp19 (ubiquitin specific peptidase 19): involved in, IDA (has input Marchf6) PMID:25088257; ISO
- Ahsp (alpha hemoglobin stabilizing protein): acts upstream of or within, IDA PMID:12066189 | involved in, IEA; IBA
- Dvl1 (dishevelled segment polarity protein 1): involved in, IGI with UniProtKB:Q6PEY1 PMID:26359454; IEA
- Park7 (Parkinson disease (autosomal recessive, early onset) 7): acts upstream of, ISO | involved in, IMP PMID:17015834; IMP PMID:19229105; ISS; IEA; 1 more
- Cuedc2 (CUE domain containing 2): acts upstream of or within, IMP (occurs in heart; has input Gpx1) PMID:27286733
- Mdm4 (MDM4 regulator of p53): involved in, IBA; IEA
- Bag2 (BCL2-associated athanogene 2): involved in, IBA; IEA; ISO
- Clu (clusterin): involved in, ISS; ISO; IEA
- Coa8 (cytochrome c oxidase assembly factor 8): involved in, IDA PMID:30552096; ISO
- Trp53 (transformation related protein 53): acts upstream of or within, IGI with Npm1 PMID:18625840
- Sppl2c (signal peptide peptidase 2C): involved in, IDA (part of fusion of sperm to egg plasma membrane involved in single fertilization) PMID:35960805
- Apbb1 (amyloid beta precursor protein binding family B member 1): involved in, NAS PMID:11544248
- Trim39 (tripartite motif-containing 39): involved in, ISS; IBA; ISO
- Kcnu1 (potassium channel, subfamily U, member 1): acts upstream of or within, IMP (has input Lrrc52) PMID:25675513
- Ift80 (intraflagellar transport 80): acts upstream of or within, IMP PMID:35733270
- Sox4 (SRY (sex determining region Y)-box 4): involved in, IMP PMID:17875931; IEA; ISO
- Usp29 (ubiquitin specific peptidase 29): involved in, IDA PMID:32457395
- Trim44 (tripartite motif-containing 44): involved in, IBA; ISO
- Abtb3 (ankyrin repeat and BTB domain containing 3): acts upstream of or within, IDA PMID:37261953
- Morc3 (microrchidia 3): acts upstream of or within, ISO PMID:17332504
- Gpihbp1 (GPI-anchored HDL-binding protein 1): involved in, IDA PMID:19542565; ISO
- Hsp90aa1 (heat shock protein 90, alpha (cytosolic), class A member 1): involved in, IBA; IEA
- Atp1b1 (ATPase, Na+/K+ transporting, beta 1 polypeptide): involved in, IMP (has input Atp1a1; occurs in heart) PMID:19683723; IEA; ISO
- Tcf3 (transcription factor 3): acts upstream of or within, IDA (has input Myog) PMID:15322112
- Brinp1 (bone morphogenic protein/retinoic acid inducible neural specific 1): acts upstream of or within, IMP PMID:25732823
- Mfsd1 (major facilitator superfamily domain containing 1): involved in, IMP PMID:32959924
- Frey1 (Frey regulator of sperm-oocyte fusion 1): acts upstream of or within, IMP PMID:36787362
- Akt1 (Akt serine/threonine kinase 1): acts upstream of or within, IMP (has input Arhgap36) PMID:31305241
- Usp13 (ubiquitin specific peptidase 13 (isopeptidase T-3)): acts upstream of or within, ISO PMID:26280536 | involved in, ISS; ISO
- D7Ertd443e (DNA segment, Chr 7, ERATO Doi 443, expressed): involved in, IDA PMID:20154723; IDA PMID:24240685
- Smo (smoothened, frizzled class receptor): acts upstream of or within, IDA (occurs in retina) PMID:19124651
- Wfs1 (wolframin ER transmembrane glycoprotein): involved in, IMP (has input Syvn1) PMID:20160352; ISS; ISO; IEA
- Trex1 (three prime repair exonuclease 1): acts upstream of or within, IDA PMID:26320659
- Tnip2 (TNFAIP3 interacting protein 2): involved in, IMP PMID:16633345
- Bag5 (BCL2-associated athanogene 5): involved in, IBA; IEA; ISO
- Pim2 (Pim2, proto-oncogene, serine/threonine kinase): involved in, IDA PMID:18438430; IEA; ISO
- Rabl3 (RAB, member RAS oncogene family-like 3): involved in, IDA PMID:32220963
- Telo2 (telomere maintenance 2): acts upstream of or within, ISO (has input Prkdc; has input Atm) PMID:24657168 | involved in, IMP (has input Atm; has input UniProtKB:Q9JKK8; has input Mtor; has input Prkdc) PMID:20864032; IEA; ISO
- Tmc6 (transmembrane channel-like gene family 6): involved in, IMP PMID:32917726; ISO
- Cd83 (CD83 antigen): acts upstream of or within, IMP PMID:36875129
- Creb1 (cAMP responsive element binding protein 1): involved in, IMP PMID:21728997
- Plpp3 (phospholipid phosphatase 3): involved in, IDA PMID:20123964; IEA; ISO
- Dcaf11 (DDB1 and CUL4 associated factor 11): acts upstream of or within, IMP (has input Nfe2l2) PMID:38301772
- Dsp (desmoplakin): involved in, IMP PMID:29959233; IEA; ISO
- Tmc8 (transmembrane channel-like gene family 8): involved in, IMP PMID:32917726; ISO
- Bag6 (BCL2-associated athanogene 6): involved in, IMP PMID:18056262; IMP PMID:18678708
- Kdf1 (keratinocyte differentiation factor 1): acts upstream of or within, IMP (has input Chuk) PMID:32239614
- Bag3 (BCL2-associated athanogene 3): acts upstream of or within, IMP PMID:20884878 | involved in, IBA; IEA; ISO
- Tbl1x (transducin beta like 1 X-linked): involved in, IDA PMID:26070566
- Tsc1 (TSC complex subunit 1): involved in, IMP PMID:29127155; ISO
- Josd2 (Josephin domain containing 2): acts upstream of or within, IMP (has input Atp2a2) PMID:39195964
- Gapdh (glyceraldehyde-3-phosphate dehydrogenase): involved in, ISS
- Usp27x (ubiquitin specific peptidase 27, X chromosome): involved in, IDA PMID:27013495; IEA; ISO
- Chp1 (calcineurin-like EF hand protein 1): involved in, ISS
- Apbb2 (amyloid beta precursor protein binding family B member 2): involved in, NAS PMID:11544248
- Hps4 (HPS4, biogenesis of lysosomal organelles complex 3 subunit 2): involved in, IEA; ISO; ISS PMID:12663659
- Lamp1 (lysosomal-associated membrane protein 1): involved in, IMP (has input Abcb9) PMID:22641697; IEA
- Smad3 (SMAD family member 3): involved in, ISO; IEA
- Wiz (widely-interspaced zinc finger motifs): involved in, ISO; ISS PMID:16702210
- Ncor2 (nuclear receptor co-repressor 2): involved in, IGI with Ncor1 (has input Hdac3) PMID:32467224; IEA
- Cblc (Cbl proto-oncogene c): acts upstream of or within, IDA PMID:18753381
- Paqr4 (progestin and adipoQ receptor family member IV): involved in, IDA PMID:38961186; IEA; ISO

Genes annotated directly: involved in, IEA; ISO (59):
Cdk7, Phb1, Dvl3, Ccnh, P3h1, Zswim7, Cfp, Mcm8, Prkra, Tcp1, Flot2, Igf1, Atm, Rassf2, Cct8, Stx12, Cryab, Taf9b, Rpl23, H1f5, Ptges3, Pdcl3, Epha4, Trim37, Cct7,
Pfn1, Wnt10b, Phb2, Ppp1ca, Mtmr9, Ube2b, Prkn, Atp1b3, Cct4, Cryaa, Pex19, Atp1b2, Pex6, Sox17, Smad7, Pfn2, Hip1, Efna1, Tspan1, Ppib, Stxbp4, Cct3, Cct5, Ncln, Usp33,
Wdr81, Crtap, Ufl1, Stub1, Hip1r, Cct2, Msx1, Hspd1, Ppp1r10

Genes annotated directly: involved in, ISO (33):
Cct6a, Cdkn2a, Cog3, Cog7, Ctnnd1, Dbr1, Dnaja3, Dsc3, Dsg1a, Dsg1b, Dsg1c, Gnaq, Golga7, Herc2, Hspa1a, Hspa1b, Hypk, Igtp, Irgm1, Irgm2, Mapk8ip3, Naa15, Naa16, Pdcd10, Pin1rt1,
Pml, Pten, Rpl11, Rpl5, Rps7, Saxo1, Sumo1, Taf9

Genes annotated directly: involved in, ISS; IEA; ISO (24):
A1cf, Afm, Akt2, Apoa1, Apoa2, Caml, Cbl, Chek2, Grn, Gtpbp4, Hapstr2, Marchf7, Mt3, Nlk, Nop53, Pak4, Per3, Pik3r1, Rab21, Sec16a, Tmem88, Tyrobp, Usp2, Zfp207

Genes annotated directly: involved in, ISS; ISO (14):
- Aak1 (AP2 associated kinase 1)
- Cblb (Cbl proto-oncogene b)
- Cep63 (centrosomal protein 63)
- Egln3 (egl-9 family hypoxia-inducible factor 3)
- Flna (filamin, alpha)
- Get1 (guided entry of tail-anchored proteins factor 1)
- Hcfc1 (host cell factor C1)
- Naa30 (N(alpha)-acetyltransferase 30, NatC catalytic subunit)
- Pyurf (Pigy upstream reading frame)
- Rassf1 (Ras association (RalGDS/AF-6) domain family member 1)
- Swsap1 (SWIM type zinc finger 7 associated protein 1)
- Tesc (tescalcin)
- Usp7 (ubiquitin specific peptidase 7)
- Usp9x (ubiquitin specific peptidase 9, X chromosome)

Genes annotated directly: acts upstream of or within, ISO (8):
- Crebbp (CREB binding protein)
- Mapk3 (mitogen-activated protein kinase 3)
- Mtrr (5-methyltetrahydrofolate-homocysteine methyltransferase reductase)
- Prkaa1 (protein kinase, AMP-activated, alpha 1 catalytic subunit)
- Sav1 (salvador family WW domain containing 1)
- Stk3 (serine/threonine kinase 3)
- Stxbp1 (syntaxin binding protein 1)
- Ywhag (tyrosine 3-monooxygenase/tryptophan 5-monooxygenase activation protein, gamma polypeptide)

Genes annotated directly: involved in, IBA (6):
Cdc37 Gps1 Cdc37l1 Hsp90ab1 Bag1 Bag4

Complexes and other annotated entities (1):
- HSP90A-CDC37 chaperone complex: involved in, IMP PMID:23599433
